positive regulation of interferon-gamma production
Homo sapiens, miEAA, miRPathDB GO Biological process mature

microRNAs (4):
hsa-miR-1908-3p, hsa-miR-29a-3p, hsa-miR-125b-5p, hsa-miR-187-3p
